Organism: Homo sapiens
Source: Human Phenotype Ontology gene annotations

Genes with this phenotype in their diseases (15):
- FTL (ferritin light chain): neuroferritinopathy (OMIM:606159)
- STX16 (syntaxin 16): Pseudohypoparathyroidism type 1B (ORPHA:94089, occasional)
- GNAS (GNAS complex locus): Pseudohypoparathyroidism type 1B (ORPHA:94089, occasional); Pseudohypoparathyroidism type 1A (ORPHA:79443, occasional); Pseudohypoparathyroidism type 1C (ORPHA:79444, occasional)
- ATP5MC3 (ATP synthase membrane subunit c locus 3): dystonia, early-onset, and/or spastic paraplegia (OMIM:619681)
- KCTD17 (potassium channel tetramerization domain containing 17): myoclonic dystonia 26 (OMIM:616398)
- THAP1 (THAP domain containing 1): Primary dystonia, DYT6 type (ORPHA:98806, occasional); torsion dystonia 6 (OMIM:602629, 11/29)
- VPS11 (VPS11 core subunit of CORVET and HOPS complexes): dystonia 32 (OMIM:619637, 1/1)
- TUBB4A (tubulin beta 4A class IVa): Primary dystonia, DYT4 type (ORPHA:98805, very frequent)
- VPS13A (vacuolar protein sorting 13 homolog A): Choreoacanthocytosis (ORPHA:2388, frequent)
- KMT2B (lysine methyltransferase 2B): dystonia 28, childhood-onset (OMIM:617284)
- COL6A3 (collagen type VI alpha 3 chain): dystonia 27 (OMIM:616411, 2/5); Primary dystonia, DYT27 type (ORPHA:464440, very frequent)
- POLR1A (RNA polymerase I subunit A): acrofacial dysostosis Cincinnati type (OMIM:616462, 1/1)
- PRKRA (protein activator of interferon induced protein kinase EIF2AK2): dystonia 16 (OMIM:612067)
- GNAL (G protein subunit alpha L): dystonia 25 (OMIM:615073); Autosomal dominant focal dystonia, DYT25 type (ORPHA:329466, frequent)
- TSPOAP1 (TSPO associated protein 1): dystonia 22, juvenile-onset (OMIM:620453, 3/3)

Phenotype: Laryngeal dystonia
A form of focal dystonia that affects the vocal cords, associated with involuntary contractions of the vocal cords causing interruptions of speech and affecting the voice quality and often leading to patterned, repeated breaks in speech.
Identifier: HP:0012049
Synonyms: Spasmodic dysphonia
Parent terms: is a Dysphonia; is a Focal dystonia
